NSC-125034
Homo sapiens, DGIdb

Targets (7):
- ALDH1A1 (aldehyde dehydrogenase 1 family member A1): DTC
- CYP1A2 (cytochrome P450 family 1 subfamily A member 2): DTC
- CYP2C9 (cytochrome P450 family 2 subfamily C member 9): DTC
- HSD17B10 (hydroxysteroid 17-beta dehydrogenase 10): DTC
- HPGD (15-hydroxyprostaglandin dehydrogenase): DTC
- CYP2C19 (cytochrome P450 family 2 subfamily C member 19): DTC
- HIF1A (hypoxia inducible factor 1 subunit alpha): DTC
